Organism: Homo sapiens
Source: Harmonizome dataset Pathway Commons Protein-Protein Interactions
Set type: interacting protein
Association: protein-protein associations from low-throughput or high-throughput protein-protein interaction data
Measurement: association by data aggregation

Genes (1457):
A1CF, AAAS, AAK1, AAMP, ABCF1, ABCF3, ABT1, ACAT1, ACIN1, ACLY, ACOT9, ACTA2, ACTB, ACTBL2, ACTG2, ACTL6A, ACTR1A, ACTR2, ADD3, ADNP, AFG2A, AGL, AGO1, AGO2, AGO3,
AHCY, AHNAK, AHSA1, AIFM1, AIMP1, AIMP2, AKAP8, ALB, ALDH1B1, ALDH3A2, ALYREF, AMPD1, ANAPC1, ANAPC2, ANAPC7, ANK2, ANKFY1, ANKRD30B, ANLN, ANXA11, ANXA2, ANXA7, AP1B1, AP2A1, APEX1,
API5, APOBEC3B, AQR, ARCN1, ARFIP1, ARG1, ARGLU1, ARHGEF1, ARHGEF2, ARID1A, ARRB1, ASCC3, ASF1A, ASPH, ATAD3A, ATG16L1, ATG3, ATG4A, ATG4B, ATG7, ATIC, ATP1A1, ATP5F1A, ATP5F1B, ATP5F1C,
ATP5F1D, ATP5PB, ATP5PO, ATP6V1G2, ATXN2L, AUH, AURKB, AZGP1, BAG4, BANF1, BARD1, BAZ1A, BCAS2, BCL2L2-PABPN1, BCLAF1, BEND5, BID, BPIFC, BRD2, BRD4, BRD7, BRD8, BRIX1, BTAF1, BUB1,
BUB1B, BUB3, BUD23, BUD31, BYSL, BZW1, C18orf32, C19orf53, C1QBP, CAD, CALR, CAMSAP3, CAND1, CANX, CAPG, CAPRIN1, CAPZA1, CAPZB, CARD10, CARM1, CASC3, CAVIN1, CCAR1, CCDC124, CCDC137,
CCDC59, CCDC86, CCDC88C, CCDC9, CCNB1, CCT2, CCT3, CCT4, CCT5, CCT6A, CCT7, CCT8, CDC16, CDC20, CDC23, CDC27, CDC40, CDC42, CDC5L, CDC73, CDK9, CDKN2AIP, CDSN, CELF1, CENPV,
CFL1, CGGBP1, CHCHD1, CHD1L, CHD3, CHD8, CHEK1, CHERP, CHTF18, CHTOP, CIRBP, CIZ1, CKAP4, CKAP5, CKB, CLASP1, CLINT1, CLPB, CLTC, CLTCL1, CMAS, CNBP, CNOT1, CNOT10, CNOT12,
CNOT3, CNP, COL17A1, COLGALT1, COPA, COPB1, COPB2, COPG1, COPG2, COPS5, COXFA4, CPSF1, CPSF2, CPSF3, CPSF6, CPSF7, CPT1A, CRNKL1, CRYBG1, CSDE1, CSE1L, CSNK2A1, CSNK2A2, CSNK2B, CSTA,
CSTB, CSTF1, CSTF2, CSTF3, CTNNA1, CTNND1, CTPS1, CTSA, CUL1, CUL3, CUL4B, CWC15, CWC22, CWF19L1, CYP2C8, DAP3, DARS1, DARS2, DAZAP1, DBR1, DCTN2, DDB1, DDB2, DDX1, DDX17,
DDX18, DDX19A, DDX19B, DDX20, DDX21, DDX23, DDX24, DDX39A, DDX39B, DDX3X, DDX3Y, DDX41, DDX42, DDX46, DDX47, DDX5, DDX50, DDX54, DDX55, DDX56, DDX6, DENND3, DEPDC7, DGAT2L7P, DHRS2,
DHX15, DHX16, DHX30, DHX36, DHX38, DHX8, DHX9, DIAPH1, DIDO1, DIS3, DIS3L2, DKC1, DLAT, DLD, DLST, DMAP1, DNAH1, DNAJA1, DNAJC10, DNAJC7, DNAJC9, DNM1L, DNM2, DOCK5, DOCK7,
DOCK8, DOK1, DOK7, DPF2, DPY30, DRG1, DSG1, DSG4, DSP, DTYMK, DUS3L, DUT, DYNC1H1, DYNC1LI1, DYNC1LI2, DYNC2H1, DYRK1A, EBNA1BP2, ECT2, EDC4, EEF1A1, EEF1A1P5, EEF1A2, EEF1B2, EEF1E1,
EEF1G, EEF2, EFTUD2, EHD1, EHD4, EHHADH, EHMT1, EIF2AK2, EIF2B4, EIF2D, EIF2S1, EIF2S2, EIF2S3, EIF3A, EIF3B, EIF3C, EIF3D, EIF3E, EIF3F, EIF3G, EIF3H, EIF3I, EIF3K, EIF3L, EIF3M,
EIF4A1, EIF4A2, EIF4A3, EIF4B, EIF4E, EIF4G1, EIF4G2, EIF4G3, EIF4H, EIF5A, EIF5A2, EIF5B, ELAVL1, ELF2, ELP1, EMG1, EML4, ENAH, ENO1, ENO2, EPB41L1, EPB41L3, EPB41L5, EPPK1, EPRS1,
EPS8L2, ERAL1, ERCC1, ERCC6L, ERH, ERI1, ESF1, ESRP2, ETF1, ETV6, EWSR1, EXOC2, EXOC4, EXOC5, EXOC7, EXOSC1, EXOSC10, EXOSC2, EXOSC3, EXOSC4, EXOSC5, EXOSC6, EXOSC7, F8, FAF1,
FAM120A, FANCD2, FANCI, FARP1, FASN, FASTKD2, FAU, FBL, FEN1, FERMT1, FGFBP1, FHOD1, FIP1L1, FLG2, FLNC, FMR1, FN1, FOXK1, FOXK2, FTO, FTSJ3, FUBP1, FUBP3, FUS, FXR1,
FYCO1, FYTTD1, G3BP1, G3BP2, GABARAP, GABARAPL2, GAPDH, GAR1, GARS1, GART, GATAD2A, GCN1, GEMIN2, GEMIN4, GEMIN5, GEMIN6, GFAP, GM2A, GMDS, GMPS, GNAS, GNB3, GNL3, GOLGB1, GPC6,
GPI, GPKOW, GPS2, GRB2, GRB7, GRPEL1, GRSF1, GRWD1, GSDME, GSTP1, GTF2B, GTF2E1, GTF2I, GTF3C2, GTF3C3, GTF3C5, GTPBP1, GTPBP10, GTPBP4, GUCY2F, GUF1, GULP1, GVINP1, H1-0, H1-10,
H1-2, H1-3, H1-4, H1-5, H2AC1, H2AC12, H2AC13, H2AC14, H2AC19, H2AC20, H2AC25, H2AC4, H2AC6, H2AC7, H2AJ, H2BC11, H2BC12, H2BC12L, H2BC13, H2BC14, H2BC15, H2BC17, H2BC18, H2BC21, H2BC26,
H2BC3, H2BC5, H2BC7, H2BC9, H3-3A, H3-4, H3C15, H3C2, H4C6, HACD3, HADHA, HADHB, HAP1, HARS1, HARS2, HAUS7, HBS1L, HDAC1, HDAC2, HDLBP, HELLS, HEXIM1, HEXIM2, HIC2, HIP1R,
HIRA, HKDC1, HLTF, HMGB1, HMGB2, HMGB3, HNF4A, HNRNPA0, HNRNPA1, HNRNPA2B1, HNRNPA3, HNRNPAB, HNRNPC, HNRNPCL1, HNRNPD, HNRNPDL, HNRNPF, HNRNPH1, HNRNPH2, HNRNPH3, HNRNPK, HNRNPL, HNRNPLL, HNRNPM, HNRNPR,
HNRNPU, HNRNPUL1, HNRNPUL2, HPSE, HS2ST1, HSD17B10, HSD17B4, HSDL2, HSP90AA1, HSP90AA2P, HSP90AB1, HSP90AB2P, HSP90B1, HSPA12A, HSPA1B, HSPA1L, HSPA4, HSPA4L, HSPA5, HSPA6, HSPA7, HSPA8, HSPA9, HSPB1, HSPD1,
HSPE1, HSPH1, HTATSF1, HUWE1, HYOU1, IARS1, IFI16, IGF2BP1, IGF2BP2, IGF2BP3, IK, ILF2, ILF3, IMP3, IMPDH2, INTS1, INTS3, INTS6, INTS8, IPO5, IPO7, IPO9, IQCB1, IQGAP1, IQGAP2,
IQSEC1, IRGQ, IRS4, ITPK1, JUP, KANSL1, KARS1, KCTD12, KDM1A, KEAP1, KHDRBS1, KHSRP, KIF11, KIF21A, KIF2C, KIF4A, KLHL12, KNL1, KPNA2, KPNB1, KRR1, KRT1, KRT10, KRT13, KRT14,
KRT16, KRT2, KRT24, KRT27, KRT3, KRT31, KRT33B, KRT35, KRT5, KRT6A, KRT6B, KRT6C, KRT71, KRT75, KRT76, KRT77, KRT78, KRT80, KRT82, KRT85, KRT9, KYAT3, LAD1, LANCL1, LARP1,
LARP4, LARP4B, LARS1, LAS1L, LDHA, LDHB, LENG9, LGALS3BP, LIG3, LIMS1, LIN28B, LIN7A, LIN7C, LLPH, LMNA, LMO7, LONP1, LRPPRC, LRRC1, LRRC15, LRRC40, LRRC47, LRRC59, LRWD1, LSG1,
LSM1, LSM14A, LSM14B, LSM2, LSM3, LSM6, LSM7, LTV1, LUC7L, LUC7L2, LUC7L3, LYAR, MACF1, MAD1L1, MAGEE2, MAGOH, MAGOHB, MAP1A, MAP1B, MAP1LC3A, MAP1S, MAP2K4, MAP2K7, MAP4, MAP4K4,
MAP7, MAP7D1, MARCKS, MARK2, MARS1, MAT2A, MATR3, MCCC1, MCCC2, MCM3, MCM4, MCM5, MDH2, MDN1, ME2, MED1, MED12, MED12L, MED16, MED4, MELK, METTL1, METTL16, MGME1, MICU1,
MIF, MOGS, MORF4L2, MOV10, MPG, MPHOSPH10, MPO, MPP2, MRE11, MRM1, MRPL11, MRPL22, MRPL40, MRPL48, MRPS11, MRPS12, MRPS14, MRPS18B, MRPS18C, MRPS2, MRPS22, MRPS23, MRPS27, MRPS28, MRPS31,
MRPS34, MRPS35, MRPS7, MRPS9, MSH2, MSH3, MSH6, MTA2, MTA3, MTAP, MTDH, MTHFD1, MTHFD1L, MTPN, MTREX, MVP, MYBBP1A, MYCBP2, MYH9, MYO15B, MYO1B, NAA38, NACC1, NAP1L1, NAP1L4,
NARS1, NARS2, NAT10, NBN, NBR1, NCAPD2, NCAPH, NCBP1, NCOA5, NCOR1, NDC80, NEDD4, NEK1, NEK9, NELFA, NELFB, NELFCD, NF1, NFKB1, NFKB2, NFX1, NIBAN2, NIPBL, NIPSNAP1, NIPSNAP2,
NME1, NME2, NMT1, NOA1, NOC3L, NOC4L, NOLC1, NOM1, NONO, NOP10, NOP14, NOP16, NOP2, NOP53, NOP56, NOP9, NPM1, NRF1, NRG1, NSF, NSMAF, NSUN2, NSUN4, NSUN5, NUCLEOLIN,
NUDC, NUDT1, NUDT21, NUF2, NUP107, NUP133, NUP153, NUP155, NUP160, NUP188, NUP205, NUP210, NUP214, NUP35, NUP37, NUP42, NUP43, NUP50, NUP54, NUP58, NUP62, NUP85, NUP88, NUP93, NUP98,
NUSAP1, NXF1, OAT, ORC2, ORC3, OXSR1, P4HB, PABPC1, PABPC4, PABPN1, PACS1, PAICS, PAIP2, PAK4, PARP1, PARVA, PARVB, PATL1, PATZ1, PAXIP1, PBXIP1, PCBP1, PCBP2, PCCA, PCCB,
PCMT1, PCNA, PCNT, PDCD11, PDCD6, PDCD6IP, PDIA3, PDIA6, PDLIM7, PDXK, PEBP1, PECR, PEF1, PEG10, PEG3, PELO, PES1, PFKM, PFKP, PFN1, PFN2, PGAM5, PGD, PHB1, PHB2,
PHF5A, PHGDH, PICALM, PIP4K2A, PKM, PKN2, PKP1, PKP3, PLEC, PLK1, PLOD1, PLOD3, PLRG1, PNKP, PNN, PNO1, PNPLA6, POFUT2, POLD1, POLD3, POLDIP3, POLG, POLR1A, POLR1C, POLR1G,
POLR2A, POLR2B, POLR2C, POLR2D, POLR2E, POLR2H, POLR2I, POLR3A, POLR3C, POLR3D, POLR3E, POLRMT, POM121, POP1, POP4, POP5, POTEE, POTEF, PPA1, PPARGC1A, PPFIA1, PPIA, PPIE, PPIG, PPIL4,
PPM1D, PPP1CA, PPP1CC, PPP1R10, PPP2R1A, PPP3CB, PRCC, PRDX1, PRDX2, PRDX3, PRDX4, PRDX6, PRKAR2A, PRKCI, PRKDC, PRKRA, PRMT1, PRP4K, PRPF19, PRPF3, PRPF31, PRPF38A, PRPF38B, PRPF39, PRPF4,
PRPF6, PRPF8, PRPH, PRRC2A, PRRC2C, PSMB5, PSMC1, PSMC2, PSMC3, PSMC4, PSMC5, PSMC6, PSMD1, PSMD11, PSMD12, PSMD13, PSMD2, PSMD3, PSPC1, PSTPIP2, PTBP1, PTBP2, PTBP3, PTCD3, PUF60,
PUM1, PURA, PUS1, PUS7, PWP1, PYGL, PYM1, QARS, RAB11FIP5, RACGAP1, RACK1, RAD18, RAD50, RAE1, RALY, RAMAC, RANBP2, RANBP6, RANGAP1, RARS1, RARS2, RASSF1, RASSF5, RAVER1, RBBP4,
RBBP5, RBBP6, RBBP7, RBM10, RBM12, RBM12B, RBM14, RBM15, RBM15B, RBM17, RBM19, RBM22, RBM26, RBM27, RBM28, RBM3, RBM34, RBM39, RBM4, RBM42, RBM45, RBM4B, RBM7, RBM8A, RBMX,
RBMXL2, RCBTB1, RCC1, RCC2, RCN2, RCOR1, RECQL, RFC1, RFC2, RFC3, RFC4, RFC5, RFX1, RFX5, RIF1, RNASEH1, RNF130, RNF17, RNF32-DT, RNMT, RNPS1, RO60, ROCK2, RPA1, RPA2,
RPA3, RPL10, RPL10A, RPL10L, RPL11, RPL12, RPL13, RPL13A, RPL13AP3, RPL14, RPL15, RPL17, RPL18, RPL18A, RPL19, RPL21, RPL22, RPL23, RPL23A, RPL24, RPL26, RPL26L1, RPL27, RPL27A, RPL28,
RPL3, RPL30, RPL31, RPL32, RPL34, RPL35, RPL35A, RPL36, RPL36A, RPL36AL, RPL37, RPL37A, RPL38, RPL4, RPL5, RPL6, RPL7, RPL7A, RPL8, RPLP0, RPLP1, RPLP2, RPN1, RPP30, RPP38,
RPS10, RPS11, RPS12, RPS13, RPS14, RPS15A, RPS16, RPS17, RPS18, RPS19, RPS2, RPS20, RPS23, RPS24, RPS25, RPS26, RPS27, RPS28, RPS29, RPS3, RPS3A, RPS4X, RPS4Y1, RPS4Y2, RPS5,
RPS6, RPS6KA4, RPS6KB2, RPS7, RPS8, RPS9, RPSA, RPTN, RPUSD2, RRP1, RRP12, RRP15, RRP1B, RSL1D1, RTCA, RTCB, RTRAF, RUVBL1, RUVBL2, RXRB, S100A10, S100A9, SAFB, SAFB2, SAMHD1,
SAP18, SART1, SCAF1, SCAF11, SCAF4, SCAF8, SCRIB, SCYL2, SDHA, SEC23A, SEC23B, SEC24B, SEC24C, SEC61A1, SEH1L, SENP3, SEPTIN2, SEPTIN7, SEPTIN9, SERBP1, SERPINB3, SERPINH1, SET, SETX, SF3A1,
SF3A2, SF3A3, SF3B1, SF3B2, SF3B3, SF3B4, SF3B5, SFI1, SFPQ, SGPL1, SHC1, SHMT2, SHROOM3, SIN3A, SIRT7, SLC1A3, SLC25A13, SLC25A3, SLC25A5, SLC25A6, SLIRP, SMARCA4, SMARCA5, SMARCAD1, SMARCB1,
SMARCC1, SMARCC2, SMARCD1, SMARCE1, SMC1A, SMC2, SMC3, SMC4, SMCHD1, SMN2, SMU1, SMURF1, SMURF2, SNAPC4, SND1, SNRNP200, SNRNP27, SNRNP40, SNRNP70, SNRPA, SNRPA1, SNRPB, SNRPB2, SNRPC, SNRPD1,
SNRPD2, SNRPD3, SNRPE, SNRPF, SNRPG, SNU13, SNW1, SNX12, SNX2, SON, SOX15, SOX2, SPATS2L, SPEN, SPTAN1, SPTBN1, SQSTM1, SREK1, SRP14, SRP54, SRP68, SRP72, SRP9, SRPK1, SRPK3,
SRPRA, SRPRB, SRPX, SRRM1, SRRM2, SRRT, SRSF1, SRSF10, SRSF11, SRSF12, SRSF2, SRSF3, SRSF5, SRSF6, SRSF7, SRSF8, SRSF9, SSB, SSBP1, SSR4, SSRP1, SSUH2, STAB1, STAG2, STAT3,
STAU1, STBD1, STIP1, STK24, STK3, STK4, STRAP, STRBP, SUB1, SUGT1, SUMO1, SUMO2, SUPT16H, SUPT5H, SUPV3L1, SYMPK, SYNCRIP, SYNE1, TADA2A, TAF15, TAF5L, TANC2, TARDBP, TARS2, TBC1D2B,
TBL1XR1, TCP1, TDP1, TDRD5, TECR, TFAM, TFB2M, TFG, TFPI, TGM1, TGM3, THAP1, THOC6, THRAP3, THUMPD1, THYN1, TIA1, TIAL1, TICAM1, TIMM50, TJP1, TJP2, TLN1, TLN2, TMC1,
TMEM109, TMEM160, TMEM214, TMOD3, TMPO, TNFAIP2, TNPO1, TNRC6B, TOP1, TOX4, TP53, TPR, TPX2, TRA2A, TRA2B, TRAP1, TRIM21, TRIM25, TRIM28, TRIM29, TRIM41, TRIM45, TRIM56, TRIP13, TRMT112,
TRMT1L, TRMT2A, TRMT6, TRMT61A, TRRAP, TRUB1, TSG101, TSLIG2, TSLIG3A, TSLIG3B, TSLIG3C, TSN, TSR1, TSR2, TTBK2, TUBA1A, TUBA1B, TUBA1C, TUBA3C, TUBA4A, TUBB, TUBB1, TUBB2A, TUBB4B, TUBG1,
TUBGCP2, TUBGCP3, TUBGCP4, TUFM, TUT4, TWF1, TXN, U2AF1, U2AF2, U2SURP, UBA5, UBA52, UBAP2L, UBC, UBE2L3, UBE2M, UBE2N, UBE2S, UBL4A, UBN1, UCHL5, UHRF1, UMPS, UNC45A, UNC80,
UPF1, UPF2, USO1, USP10, USP24, USP39, USP7, VARS2, VIM, VPS33A, VPS33B, VPS36, VPS51, VSIG8, WBP2, WDR18, WDR33, WDR5, WDR62, WDR77, WRNIP1, XAB2, XPA, XPO5, XRCC1,
XRCC5, XRCC6, XRN2, YAE1, YARS2, YBX1, YBX3, YEATS4, YLPM1, YTHDC1, YTHDF1, YTHDF3, YWHAE, YWHAG, YWHAZ, ZBTB7C, ZC2HC1A, ZC3H11A, ZC3H13, ZC3H14, ZC3H15, ZC3H4, ZC3HAV1, ZC3HC1, ZCCHC3,
ZCCHC8, ZDHHC17, ZFP91, ZNF326, ZNF638, ZNF787, ZRANB2

Gene set: SRSF4
serine/arginine-rich splicing factor 4. This gene encodes a member of the arginine/serine-rich splicing factor family. The encoded protein likely functions in mRNA processing. [provided by RefSeq, Feb 2009] (NCBI Entrez Gene Database, 6429)
Link: http://www.ncbi.nlm.nih.gov/gene/6429
